diarrhea
Homo sapiens, Harmonizome dataset GWASdb SNP-Disease Associations

A gastrointestinal system disease described as the condition of having frequent loose or liquid bowel movements. Acute diarrhea is a common cause of death in developing countries and the second most common cause of infant deaths worldwide. The loss of fluids through diarrhea can cause severe dehydration which is one cause of death in diarrhea sufferers. Along with water, sufferers also lose dangerous amounts of important salts, electrolytes, and other nutrients. There are at least four types of diarrhea: secretory diarrhea, osmotic diarrhea, motility-related diarrhea, and inflammatory diarrhea. (Human Disease Ontology, DOID_13250)

Link: http://jjwanglab.org/gwasdb/gwasdb2/gwasdb2/go_trait/DOID:13250
Set type: disease
Association: gene-disease associations by manual GWAS curation
Measurement: genetic association by data aggregation from genome-wide association and other genetic association studies

Genes (178):
CACNA2D3, CALCR, MALRD1, SLC51A, CLPB, ZFAND4, CNTNAP2, SMAD6, CPS1, KLHL32, PTPRJ, TRAPPC9, APP, FRMD5, SUPT3H, EGFR, SPMIP2, AIG1, ARFGEF1, SHLD1, GALNT1, MAP2, RYR2, MAGI1, MDGA2,
PXDNL, CHD9, ADAMTSL3, ERBB4, PCDH9, NRXN3, CYP2C8, ELMO1, TPK1, ZNF385D, BMPR1B, ANKFN1, CHST11, USP45, PAX2, SLX9, DEUP1, FGF12, LPA, CADM1, NRG3, GRIN2B, RPS6KA2, ALPK3, KCNJ3,
LHPP, SDHAF3, PTPRD, AOX2P, FRMD4A, LINC00540, DCLK1, ARMC8, MEMO1, SOX5, COL13A1, TFEC, ESRRG, LDB2, C6orf89, NGEF, FBLN1, SEZ6L, ASS1, EIF3E, SRD5A3, TBC1D22A, PRR16, GBA3, DOP1A,
MACROD1, MLPH, LIMCH1, KIAA1217, KIF13B, UMODL1, GARIN1B, AKNAD1, HS3ST4, ABCC11, CADM2, LOC339862, PCDH15, SCHIP1, SORCS1, SERPINB11, WHRN, UBE2W, ELOVL6, SBF2, TMEM132D, ASPA, GLIS3, IQCJ, MAD1L1,
LUZP2, LOC728755, ASTN2, KCNB1, LAMA2, ATP6V1E1, NTM, SAMD3, CFAP61, FRMD6, SGK1, FAM111B, LINC00578, KIF16B, SNCA, RELN, ITGB2, SLC9A9, TMEM165, MACROD2, SRGAP1, TRMT9B, GALNTL6, NKAIN3, ANKS1B,
CLOCK, LINC01621, LYN, SCUBE1, CNTN5, ARHGAP15, TOX, SEMA3E, CCDC174, PARD3B, PELP1, ENTREP2, ERC2, SPTBN1, LRP5L, KMO, CSPP1, SGCD, FGF6, CTIF, CD38, SLIT1, MAN2B2, CFAP299, SLC8A1,
PADI3, NUP160, CLIC5, SNAP25, PDZRN3, MICOS10-NBL1, ABCC5, OSBPL1A, DAB1, SCN3A, NXPH1, DCAF4, ATXN1, IRAK3, THADA, FAM163A, PDCL2, CHD2, APAF1, IKBIP, ABCA8, ZFYVE1, SLC2A5, TCF3, CPM,
CACHD1, NBEA, RBFOX3
